GO term: prosaposin receptor activity
Species: Sus scrofa
Database: Gene Ontology annotations
Description: Combining with prosaposin to initiate a change in cell activity. Prosaposin is the glycoprotein precursor of four cleavage products (saposins A, B, C and D).
Identifier: GO:0036505
Synonyms: prosaposin-activated receptor activity
Parent terms: is a G protein-coupled receptor activity
Aspect: molecular function
Evidence codes: IBA biological aspect of ancestor; IEA electronic annotation

Genes annotated directly (2):
- GPR37L1 (G protein-coupled receptor 37 like 1): enables, IEA
- GPR37 (G protein-coupled receptor 37): enables, IBA; IEA
